# congenital diarrhea 5 with tufting enteropathy

Organism: Homo sapiens
Source: Alliance of Genome Resources disease annotations
Evidence codes: IAGP association of genotype and phenotype; IEA electronic annotation

A congenital diarrhea characterized by intractable diarrhea of infancy with villous atrophy, absence of inflammation, and intestinal epithelial cell dysplasia manifesting as focal epithelial tufts in the duodenum and jejunum that has material basis in homozygous or compound heterozygous mutation in the EPCAM gene on chromosome 2p21.

Associated genes (1):
- EPCAM (epithelial cell adhesion molecule): implicated via orthology, IEA based on Epcam (Mmu) | implicated, IAGP

Identifier: DOID:0060776
Synonyms: congenital diarrhoea 5 with tufting enteropathy; congenital familial intractable diarrhea with epithelial or epithelium abnormalities; congenital familial intractable diarrhoea with epithelial or epithelium abnormalities; congenital tufting enteropathy; CTE; DIAR5
Parent terms: is a autosomal recessive disease; is a congenital diarrhea; is a Malabsorption Syndromes; is a Infantile Diarrhea
